Organism: Homo sapiens
Source: Enrichr library Jensen COMPARTMENTS
Set type: proteins located in a subcellular compartment
Resource: http://compartments.jensenlab.org/

Genes (100):
- ABCB4 (ATP binding cassette subfamily B member 4)
- ADCY10 (adenylate cyclase 10)
- AFF1 (ALF transcription elongation factor 1)
- AICDA (activation induced cytidine deaminase)
- AKTIP (AKT interacting protein)
- APEH (acylaminoacyl-peptide hydrolase)
- ARFRP1 (ARF related protein 1)
- ASZ1 (ankyrin repeat, SAM and basic leucine zipper domain containing 1)
- ATRX (ATRX chromatin remodeler)
- CD200 (CD200 molecule)
- CD248 (CD248 molecule)
- CD6 (CD6 molecule)
- CD7 (CD7 molecule)
- CDC7 (cell division cycle 7)
- CDK7 (cyclin dependent kinase 7)
- CENPB (centromere protein B)
- CHM (CHM Rab escort protein)
- CNOT1 (CCR4-NOT transcription complex subunit 1)
- CTNNBL1 (catenin beta like 1)
- CTTNBP2 (cortactin binding protein 2)
- DAND5 (DAN domain BMP antagonist family member 5)
- DAP (death associated protein)
- DDB1 (damage specific DNA binding protein 1)
- DHFR (dihydrofolate reductase)
- DNAJB9 (DnaJ heat shock protein family (Hsp40) member B9)
- DPYD (dihydropyrimidine dehydrogenase)
- DSPP (dentin sialophosphoprotein)
- DYNLRB1 (dynein light chain roadblock-type 1)
- EML4 (EMAP like 4)
- ERCC1 (ERCC excision repair 1, endonuclease non-catalytic subunit)
- ERVW-1 (endogenous retrovirus group W member 1, envelope)
- ESCO2 (establishment of sister chromatid cohesion N-acetyltransferase 2)
- FAH (fumarylacetoacetate hydrolase)
- FGR (FGR proto-oncogene, Src family tyrosine kinase)
- GSN-AS1 (GSN antisense RNA 1)
- GTF3C1 (general transcription factor IIIC subunit 1)
- HGD (homogentisate 1,2-dioxygenase)
- HPRT1 (hypoxanthine phosphoribosyltransferase 1)
- HRAS (HRas proto-oncogene, GTPase)
- IL20RB (interleukin 20 receptor subunit beta)
- INSM1 (INSM transcriptional repressor 1)
- KAT2A (lysine acetyltransferase 2A)
- KRT9 (keratin 9)
- LGALS3BP (galectin 3 binding protein)
- LINS1 (lines homolog 1)
- LMLN (leishmanolysin like peptidase)
- LMOD1 (leiomodin 1)
- LRBA (LPS responsive beige-like anchor protein)
- MCM3 (minichromosome maintenance complex component 3)
- MCM3AP (minichromosome maintenance complex component 3 associated protein)
- MEG8 (maternally expressed 8, small nucleolar RNA host gene)
- MIER1 (MIER1 transcriptional regulator)
- MYC (MYC proto-oncogene, bHLH transcription factor)
- MYCN (MYCN proto-oncogene, bHLH transcription factor)
- NBPF15 (NBPF member 15)
- NOP2 (NOP2 nucleolar protein)
- NOTO (notochord homeobox)
- NT5M (5',3'-nucleotidase, mitochondrial)
- OPALIN (oligodendrocytic myelin paranodal and inner loop protein)
- PAPSS1 (3'-phosphoadenosine 5'-phosphosulfate synthase 1)
- PC (pyruvate carboxylase)
- PER2 (period circadian regulator 2)
- PHB1 (prohibitin 1)
- PHB2 (prohibitin 2)
- PLS1 (plastin 1)
- POLH (DNA polymerase eta)
- POLI (DNA polymerase iota)
- POLM (DNA polymerase mu)
- PREB (prolactin regulatory element binding)
- PROCR (protein C receptor)
- PSG2 (pregnancy specific beta-1-glycoprotein 2)
- PSG3 (pregnancy specific beta-1-glycoprotein 3)
- PSG4 (pregnancy specific beta-1-glycoprotein 4)
- RABAC1 (Rab acceptor 1)
- RAD51 (RAD51 recombinase)
- RAD52 (RAD52 DNA repair protein)
- RAPGEF5 (Rap guanine nucleotide exchange factor 5)
- REG4 (regenerating family member 4)
- RMRP (RNA component of mitochondrial RNA processing endoribonuclease)
- SCARNA14 (small Cajal body-specific RNA 14)
- SFRP1 (secreted frizzled related protein 1)
- SFRP2 (secreted frizzled related protein 2)
- SH2D1A (SH2 domain containing 1A)
- SIRT1 (sirtuin 1)
- SIRT2 (sirtuin 2)
- SIRT4 (sirtuin 4)
- SIRT5 (sirtuin 5)
- SIRT7 (sirtuin 7)
- SLC14A1 (solute carrier family 14 member 1 (Kidd blood group))
- SLC1A5 (solute carrier family 1 member 5)
- SMC5 (structural maintenance of chromosomes 5)
- SPDEF (SAM pointed domain containing ETS transcription factor)
- TENT4A (terminal nucleotidyltransferase 4A)
- TFPI (tissue factor pathway inhibitor)
- TSHZ1 (teashirt zinc finger homeobox 1)
- UHMK1 (U2AF homology motif kinase 1)
- UPRT (uracil phosphoribosyltransferase homolog)
- WDR7 (WD repeat domain 7)
- WRN (WRN RecQ like helicase)
- XPNPEP1 (X-prolyl aminopeptidase 1)

Gene set: Extrachromosomal DNA
